Organism: Mus musculus (genes given as human orthologs)
Source: Harmonizome dataset MPO Gene-Phenotype Associations
Set type: phenotype
Association: gene-phenotype associations from phenotyping studies of knockout mice
Measurement: association by various assays depending on phenotype

Genes (10):
- HMGB1 (high mobility group box 1)
- MGAM (maltase-glucoamylase)
- GYS1 (glycogen synthase 1)
- PITPNA (phosphatidylinositol transfer protein alpha)
- CKM (creatine kinase, M-type)
- NHLRC1 (NHL repeat containing E3 ubiquitin protein ligase 1)
- GBE1 (1,4-alpha-glucan branching enzyme 1)
- CEBPB (CCAAT enhancer binding protein beta)
- PRKAB2 (protein kinase AMP-activated non-catalytic subunit beta 2)
- GYS2 (glycogen synthase 2)

Gene set: abnormal glycogen catabolism
inability to breakdown glycogen; or reduced or increased rate of glycogen breakdown (Mammalian Phenotype Ontology, MP_0002713)
Link: http://www.informatics.jax.org/searches/Phat.cgi?id=MP:0002713
